Organism: Saccharomyces cerevisiae S288C
Source: Saccharomyces Genome Database phenotype annotations

Genes whose perturbation gives this phenotype (15):
- ABP1 (Abp1p): null, classical genetics, HU-induced semi-filamentous growth is absent; cells form small clusters of oval or spherical cells r PMID:15645503
- BNI1 (formin BNI1): null, classical genetics, HU-induced semi-filamentous growth is absent; cells form small clusters of oval or spherical cells r PMID:15645503; null, classical genetics, HU-induced semi-filamentous growth is absent; remain oval or spherical rather than forming chains of PMID:15645503
- BUD2 (GTPase-activating protein BUD2): null, classical genetics, HU-induced semi-filamentous growth is absent; cells form small clusters of oval or spherical cells r PMID:15645503; null, classical genetics, HU-induced semi-filamentous growth is absent; remain oval or spherical rather than forming chains of PMID:15645503
- CAP2 (F-actin-capping protein subunit beta): null, classical genetics, HU-induced semi-filamentous growth is absent; cells form small clusters of oval or spherical cells r PMID:15645503; null, classical genetics, HU-induced semi-filamentous growth is absent; remain oval or spherical rather than forming chains of PMID:15645503
- ECM25 (Ecm25p): null, classical genetics, HU-induced semi-filamentous growth is absent; cells form small clusters of oval or spherical cells r PMID:15645503; null, classical genetics, HU-induced semi-filamentous growth is absent; remain oval or spherical rather than forming chains of PMID:15645503
- GAS1 (1,3-beta-glucanosyltransferase GAS1): null, classical genetics, HU-induced semi-filamentous growth is absent; cells form small clusters of oval or spherical cells r PMID:15645503; null, classical genetics, HU-induced semi-filamentous growth is absent; remain oval or spherical rather than forming chains of PMID:15645503
- ILM1 (Ilm1p): null, classical genetics, HU-induced semi-filamentous growth is absent; cells form small clusters of oval or spherical cells r PMID:15645503
- PEA2 (Pea2p): null, classical genetics, HU-induced semi-filamentous growth is absent; cells form small clusters of oval or spherical cells r PMID:15645503; null, classical genetics, HU-induced semi-filamentous growth is absent; remain oval or spherical rather than forming chains of PMID:15645503
- RPL21A (60S ribosomal protein eL21 RPL21A): null, classical genetics, HU-induced semi-filamentous growth is absent; cells form small clusters of oval or spherical cells r PMID:15645503
- RPL34B (60S ribosomal protein eL34 RPL34B): null, classical genetics, HU-induced semi-filamentous growth is absent; cells form small clusters of oval or spherical cells r PMID:15645503
- SEC66 (Sec63 complex subunit SEC66): null, classical genetics, HU-induced semi-filamentous growth is absent; cells form small clusters of oval or spherical cells r PMID:15645503; null, classical genetics, HU-induced semi-filamentous growth is absent; remain oval or spherical rather than forming chains of PMID:15645503
- SPA2 (Spa2p): null, classical genetics, HU-induced semi-filamentous growth is absent; cells form small clusters of oval or spherical cells r PMID:15645503
- TPM1 (tropomyosin TPM1): null, classical genetics, HU-induced semi-filamentous growth is absent; cells form small clusters of oval or spherical cells r PMID:15645503; null, classical genetics, HU-induced semi-filamentous growth is absent; remain oval or spherical rather than forming chains of PMID:15645503
- UGO1 (mitofusin complex protein UGO1): null, classical genetics, HU-induced semi-filamentous growth is absent; cells form small clusters of oval or spherical cells r PMID:15645503; null, classical genetics, HU-induced semi-filamentous growth is absent; remain oval or spherical rather than forming chains of PMID:15645503
- YOR300W: null, classical genetics, HU-induced semi-filamentous growth is absent; cells form small clusters of oval or spherical cells r PMID:15645503; null, classical genetics, HU-induced semi-filamentous growth is absent; remain oval or spherical rather than forming chains of PMID:15645503

Phenotype: filamentous growth: absent (hydroxyurea)
Parent terms: is a filamentous growth: absent
